Factor: Supt5 (suppressor of Ty 5, DSIF elongation factor subunit)
Species: Mus musculus
Database: ChIP-Atlas target genes
Method: ChIP-seq peaks within 1 kb of the transcription start site, averaged over public experiments; at most 1,000 genes are listed

Genes ranked by mean peak score (1000):
Eapp, Gtf3c6, Polr2a, Tex14, Poldip3, Srsf7, Rdm1, H3c6, Tti2, H3f3b, Fam53c, Nabp1, Fus, Tob1, Gtf2a1, Grcc10, Calm1, Arid5a, H4c3, H4f16, Dynlt2a2, Dynlt2a3, Ing1, Alyref2, Tcte3,
Ctnnb1, Taf13, Ermardl1, Ermardl2, H3c15, H3c14, Insig1, Slc9a1, Spg11, H2ac19, H2ac18, Cirbp, Csrnp2, Hsp90aa1, Taf4, Rpl3, Ints6, Tra2b, H2ax, Calm2, Snx5, Mgme1, Rps20, Hnrnpab, Prdx1,
Tfrc, Arl6ip1, H3c7, H4c18, Ddx5, Cep95, Caprin2, H4c12, Eif4g2, Srsf5, H4c11, H4c4, Hsp90ab1, Btg1, Ifrd1, Nop58, Rplp0, H1f2, Hspa5, H2bc9, Pcna, H4c14, Hnrnpa2b1, Cbx3, Gtf2b,
Dhx9, Pabpc1, Slbp, Mphosph9, Mtrfr, Rsrp1, H2bc4, H2ac6, Calr, Nucleolin, Actb, Smg5, H2bc18, Sirt1, Raly, Gorasp2, H2az1, Ptpa, Crat, Zfand5, Ppp1r8, Zbtb37, Drg1, Srsf2, Mfsd11,
Paxip1, 2410002F23Rik, Rps2, Urgcp, H3c13, Polg2, Btg2, Dnaja1, Eef1a1, Ubb, Klf7, Taf1d, Bkgd, Usp53, BC005537, Adpgk, Tnrc6c, H2bc21, H2ac21, H2ac20, H2bc6, Mat2a, Ubc, Dnajb9, Znfx1,
Glul, Haus1, Fasn, Tmem183a, Sub1, Sgf29, Snrnp70, H4c17, Cdk12, Atp5f1a, Ptpn2, Zfp36l1, Klf6, Hspa8, Wsb1, Rsrc2, Kntc1, Erdr1x, Ahctf1, Puf60, H1f3, Srsf3, Hnrnph1, Phf10, Gadd45b,
Ssbp1, Slc72a1, Atf4, Fubp1, Dnajb4, H1f4, Rpl41, Dapk3, H2bc12, H2ac12, Srsf6, Skp1, H3c2, Rps8, Ppm1g, Gls, Tmem87b, Jpt1, Utp14b, Acsl3, Arl15, G3bp1, Rab33b, Impdh2, Rita1,
Ddx54, Dmxl1, Marcksl1, Selenof, Hs2st1, Tubgcp5, Errfi1, Ss18, Nufip2, H3c3, Rbm39, Setd5, Ier5l, Napepld, Med21, Tmco1, Eif4a1, Alg1, Odc1, Klf2, Selenot, Eef2, Tdp2, Acot13, Rps19,
Sphk2, Rpl18, Tsc22d1, Chchd2, Slc5a6, Atraid, Rps27rt, Rab13, H3c10, Sumf2, Mak16, Txnip, Ddx3x, H3f3a, Mmaa, Dtd2, Pcif1, Rps12, Npm1, Topors, Tzmp1, Ermard, Hnrnpc, Atp13a1, Pnp,
Hapstr1, Vcl, Lsm14a, Sfpq, Sod1, Mrpl15, Ywhag, H2bc24, H2bc23, H2ac24, H2ac23, Luc7l, H4c9, Rpl10a, H4c8, Map2k2, Bclaf1, Txnl4a, Naa12, Vegfa, Mcl1, Trir, Uspl1, Rrn3, Slc25a3,
Khdc4, Cep43, Pdlim7, Ier2, Ppp1r2, Zc3h10, Slc25a4, Prrc2a, Stmn1, Rnf19b, Trim28, Ankrd11, Slc18a1, Atp6v1b2, Pkm, Rps14, Rabgap1, Rpl5, Rps10, Sf3b1, Rps3, Topbp1, Styxl1, Mdh2, Nasp,
Cd164, H4c6, Mapk1, B230219D22Rik, Eif5, Junb, Trmo, Gadd45a, Arrdc2, Kctd5, Zscan25, Dzip3, Cip2a, Eif1, H3c11, Hspa4, Rpl7a, Med22, Pih1d1, Aldh16a1, Ulk2, Rab7, Pole4, Slc39a10, Rps6,
Rnf10, Slc38a2, Nubp1, Gtf2a2, Ftl1, Ints12, Gstcd, Ddx59, Acly, Rbm38, Kansl2, Aqr, Cited2, Raver1, Sde2, Cse1l, Rpl12, Lrsam1, Ywhaq, Tmed9, Hmgb1, Cep295, Hjurp, A730008H23Rik, H2bc22,
H2ac22, Hexim1, Tubb4b, Slc16a1, Ccnt1, Dynll1, Rpl17, Amd2, Amd1, Taf4b, Chrac1, Btaf1, Lcmt2, Mapda, Arf1, Dhx30, Spg7, Dusp1, Vma12, Poldip2, Ier5, Arrdc3, H2bc15, H2ac15, Sugp1,
Mau2, Slc2a1, Atp1b2, Rbm25, Mrps35, Morc2a, Cfl1, Fos, Slc15a4, Traf7, Gpx1, Ppp1r10, Mtf2, Slc7a5, Rbm14, Gm21992, Slc3a2, Nfyc, Rpl27, Rpl13, Cop1, Mysm1, Rft1, Rc3h2, Rpl26,
Ppia, Matr3, Malsu1, Kpna2, Tuba1c, Chka, Epc1, Paip2, Tmem209, Ssmem1, Rraga, Ddx39a, Rps24, Hsf1, Bop1, Amdhd2, Ccnb1, Rpl9, Lias, Epn1, Aplp2, H4c1, Rpl15, Nkiras1, Rps3a1,
Fth1, Rpsa, Eloc, Oga, Brca2, Ubr3, Laptm4a, Uba2, Psmd5, Txnl1, Atp1a1, Ddit4, Cap1, Rpl22l1, Rmi1, Hnrnpk, Ppp1r12a, Cdc42, Tcerg1, Cct8, Hnrnpf, Klf10, Ctsl, Srrm2, Psmd11,
Cox5a, Zfp568, Zfp207, Ttc14, Abhd10, Bcas2, Ipo7, AW549877, Secisbp2, Rbbp6, Paip2b, Rab22a, Gadd45g, Zfp866, Rps23, Ppp4r3a, Ccnl1, Cdk1, Mbtps1, Eci1, Rnf4, Ddb1, B4galt3, Rplp1, Zdhhc3,
Exosc7, Kat7, Zc3h15, Dnajb1, Hnrnpm, Rab3gap1, Kat6a, Hmgb2, Prmt7, Rfwd3, Tango6, H3c8, Rpl6, Eif2b5, Eif3b, Klhl24, Prmt5, Ppm1b, Rpl19, Mob1a, Supt5, Csde1, Eif3a, Ipmk, Rps15,
Nat10, Sephs2, Pdia3, Catsper2, Zfp119b, Mre11a, Cyc1, Ankrd49, Tsg101, Timm23, Parg, Pmpca, Kcnk5, Entr1, Abraxas1, Nup93, Actn4, Denr, Exosc6, Upf3a, Sptan1, Bzw1, Sp1, Pmf1, Nup62,
Il4i1b, Atf5, Tmsb10, Nipa2, Rad23a, Uchl5, Ro60, Icam1, Ppp1r15a, Plekha4, Cep85, Rbm33, Arhgap19, Tasor, Scfd1, Dars1, Nmd3, Gtf2f1, Rps13, Srsf10, Smndc1, Eif3j2, Eif3j1, Sqstm1, Rps26,
Gapdh, Etv5, Hif1an, Wbp4, Elf1, Myl12a, Jund, Rpl8, Crlf3, Rack1, Kif5b, Eef1e1, Rpl7l1, Agfg1, Gnpat, Farsa, Fsaf1, Kmt5b, Dnaja3, Mrps18b, H2bc13, H2ac13, Wdr75, Trap1, Ints13,
Fgfr1op2, Cul5, Btbd10, Pikfyve, Idh1, Nrf1, Wdr43, Canx, Rnps1, Rpl37a, Stxbp4, Cox11, Rpl35a, Iqcg, Nol10, Sft2d3, Pradc1, Cct7, Trim24, Rfesd, Sesn2, Ociad1, Yeats4, Nop14, Grk4,
Thumpd3, Pank2, Ppie, Hmgn2, Cct4, Eftud2, Dnaaf19, Fam53a, Lmln, Phkb, Itfg1, Tmpo, Sec62, Bsg, Serinc3, Rnaset2b, Hells, Zswim7, Ttc19, Tmem175, Rpl36al, Mgat2, H3c4, Gak, Rnpc3,
Avl9, Hif1a, Nsfl1c, Mettl16, Zfp655, Hmga1b, Hmga1, Grb2, Actg1, Rnaset2a, Tra2a, Cdc42se2, H1f5, Tomm20, Rpl31, Degs1, Brd3, Rpl23, Sac3d1, Cltc, Fam227b, Dtwd1, Zfp869, Washc4, Kdm5b,
Opn3, Nxf1, Prpf4, Orc5, Cdc26, Zfp119a, Ube2s, Tex19.1, Crk, Tm2d1, Pkd1, Sumo1, Srsf11, Rbm12, Crebzf, Cpne1, Srp9, Rps9, Fam117a, Uri1, Nkrf, Rpl36, Tubd1, Rps6kb1, Snrpe,
Sack1d, Ccdc12, Tpr, Psen1, Odr4, Pelp1, Zfp959, Ptma, Trappc2, Ofd1, Smarcc1, Msh2, Ctdp1, Cdc5l, Ndufs2, Son, Gart, Hnrnpa1, Cbx5, Appbp2, Me2, Srp19, Tpst1, Nars1, Ylpm1,
Pafah1b1, Asmt, Utp4, Derpc, Chtf8, Rpl21, Ube2n, Dync1h1, Atad3a, Ranbp3, Hnrnpl, Lrrc28, Als2, Snu13, Tpt1, Zfp963, Ndufc1, Psme4, Dennd6a, Zfp868, Hic2, Arl2bp, Kpna1, Clk1, Psmg1,
P4ha1, Map3k7, Mknk2, Leng8, Mylip, Wdr82, Fkbp3, Cdkn1a, Dnajb14, Rps27l, Pcbp2, Cks2, Pcf11, Golga1, Atad2, Tbrg4, Pibf1, Dis3, Top2a, Larp4, Kctd18, Wnk1, Rpl27a, Slc1a5, Psph,
Cct6a, Ythdc1, Glrx3, Psma3, Rps7, Kdm5a, Mrpl12, Smarca5, Tob2, Pithd1, Pfdn2, Nit1, E2f3, Tuba4a, Rhob, Ncapg, Ddx11, Apc, Sgk1, Rbm8a, Ccnb2, Unc50, Coa5, Ndufa6, Tuba1b,
Gclc, Ogfod1, Nudt21, Phrf1, Ergic2, Rbbp7, D030056L22Rik, Ccnyl1, Morc3, Tigar, Mtmr2, Mtg2, Tcp1, Rps17, Mrpl18, Rnf34, Wdr4, Rpl32, Zwilch, Rpl4, Abl2, Rpe, Glce, Ttc32, Coq9,
Ciapin1, Rcl1, Nudcd1, Eny2, Psmd7, Cpsf6, Slc5a3, Mrps6, Cenpw, Cd2ap, Iba57, Ppan, Anapc1, Smurf2, Arih1, Ywhae, Yrdc, 1110065P20Rik, Mtif2, Ldha, Zfp346, Clk4, BC049762, Azin1, Dgkd,
Zzz3, Fam43a, Ankfy1, Klf5, Ipp, Ppil4, Kat8, Ddx21, Ubn1, Glyr1, Bltp3b, Ube2g1, Snapc5, Scrib, Htt, Gtf2h3, Eif2b1, Wdr74, Caap1, Cox18, Taf6, Rpl34-ps1, Rpl34, Ptbp1, Cnpy4,
Srrm1, Prpsap2, Cnbp, Zkscan1, Ccdc171, Lman1, Nol7, Anapc5, Sugct, Mplkip, Trappc8, Psmd8, Clcc1, Tmem179b, Cacybp, Rnf149, Etfrf1, Dnai7, Dbr1, Surf4, Stkld1, Arf6, Rtn4, Eif2s2, Hexim2,
Dnaja2, Uba52, H2ac25, Serbp1, Rhbdd2, Sumo3, Rnaseh1, Morf4l1, Ccdc88a, Hibadh, Ccdc86, Eif2s1, Atp6v1d, Rpl14, Pdss2, Nus1, AU041133, Zdhhc17, Sfi1, Etaa1, Naa50, Atp6v1a, Slc30a6, Eif4h, Faf2,
Nop2, Rpl13a, Tatdn1, Ndufb9, Mob1b, Ube2j2, Ska3, Mrpl57, Selenos, Rlf, Ankrd10, Rps27a, Clhc1, Sin3b, Cisd2, P4hb, Taok1, Zfp706, Anapc10, Abce1, 9530068E07Rik, Haspin, Mms22l, Snrpa, BC024978,
Pgam5, Haus4, Fem1c, Pbrm1, Otub1, Nsrp1, Pgrmc1, Tsn, Abhd17a, Spc25, Ube2a, Seh1l, Peli1, Nup188, Dolk, Manf, B3galt4, Taf15, Eif5a, Mrpl2, Klc4, Csnk1a1, Brpf3, Txn1, Poli,
Asxl2, Mex3c, H3c1, Vps52, Rps18, Serf2, Slirp, Nrp, Alkbh1, Maml1, Usp34, Epha2, Slc20a1, Rxylt1, Cnn3, Vdac3, Sec61a2, Ubl7, Immt, Trim39, Atp5mc2, Zbtb44, Rps15a, Raf1, Rpl11,
H2bc1, H2ac1, Ep400, Terf1, Rsl1d1, Flvcr1, Atp1b3, Rmp64, Rnf216, Lmtk2, Rnf111, Ddi2, Rapgef6, Pnn, Rpain, Pcnp, Orc4, Mbd5, Srfbp1, Mrps28, Marchf7, Tor1aip2, Tmx3, Api5, Mrps18a,
Elk4, Usp42, Ndufa2, Ik, Map2k1, Mtrr, Fastkd3, Uqcrh, Lrrc41, Ppcdc, Rabl6, Rps5, Pcmtd1, Fam168b, Rars2, Orc3, Rfk, Ippk, Map1lc3b, Cops8, Dbnl, Marchf3, Uhmk1, Slc39a9, Prpf38b
